Minimal Brain Dysfunction
Homo sapiens, DisGeNET, curated associations

UMLS: C1321905
Class: Mental or Behavioral Dysfunction

Associated genes (22):
- STS (steroid sulfatase): score 0.30; CTD; 1 papers
- CHRNA4 (cholinergic receptor nicotinic alpha 4 subunit): score 0.30; CTD; 1 papers
- CHRNB2 (cholinergic receptor nicotinic beta 2 subunit): score 0.30; CTD; 1 papers
- CNR1 (cannabinoid receptor 1): score 0.30; CTD; 1 papers
- COMT (catechol-O-methyltransferase): score 0.30; CTD; 1 papers
- DRD2 (dopamine receptor D2): score 0.30; CTD; 1 papers
- DRD4 (dopamine receptor D4): score 0.30; CTD; 4 papers
- DRD5 (dopamine receptor D5): score 0.30; CTD; 2 papers
- FGD1 (FYVE, RhoGEF and PH domain containing 1): score 0.30; CTD; 1 papers
- GRM1 (glutamate metabotropic receptor 1): score 0.30; CTD; 1 papers
- GRM5 (glutamate metabotropic receptor 5): score 0.30; CTD; 2 papers
- GRM7 (glutamate metabotropic receptor 7): score 0.30; CTD; 1 papers
- GRM8 (glutamate metabotropic receptor 8): score 0.30; CTD; 1 papers
- PTPRD (protein tyrosine phosphatase receptor type D): score 0.30; CTD; 1 papers
- SLC6A3 (solute carrier family 6 member 3): score 0.30; CTD; 4 papers
- TACR1 (tachykinin receptor 1): score 0.30; CTD; 1 papers
- CIC (capicua transcriptional repressor): score 0.30; CTD; 1 papers
- ADGRL3 (adhesion G protein-coupled receptor L3): score 0.30; CTD; 1 papers
- GIT1 (GIT ArfGAP 1): score 0.30; CTD; 1 papers
- CALY (calcyon neuron specific vesicular protein): score 0.30; CTD; 1 papers
- AS3MT (arsenite methyltransferase): score 0.30; CTD; 1 papers
- TPH2 (tryptophan hydroxylase 2): score 0.30; CTD; 0 papers
